Organism: Homo sapiens
Source: Gene Ontology annotations
Aspect: biological process
Evidence codes: IEA electronic annotation; ISS sequence or structural similarity

Genes annotated directly (5):
- ADGRG1 (adhesion G protein-coupled receptor G1): involved in, ISS; IEA
- COL3A1 (collagen type III alpha 1 chain): involved in, IEA
- DAB2IP (DAB2 interacting protein): involved in, ISS; IEA
- RELN (reelin): involved in, ISS; IEA
- SOCS7 (suppressor of cytokine signaling 7): acts upstream of or within, ISS

Genes annotated directly: involved in, ISS (4):
DAB1, PAFAH1B1, LRP8, MBOAT7

GO term: layer formation in cerebral cortex
The detachment of cells from radial glial fibers at the appropriate time when they cease to migrate and form distinct layer in the cerebral cortex.
Identifier: GO:0021819
Parent terms: is a anatomical structure formation involved in morphogenesis; part of cerebral cortex radial glia-guided migration
